negative regulation of receptor signaling pathway via STAT (GO:1904893)
Homo sapiens, miEAA, GO Annotations indirect mature

microRNAs (76):
- hsa-miR-3609
- hsa-miR-4297
- hsa-miR-29a-5p
- hsa-miR-7702
- hsa-miR-3133
- hsa-miR-301b-3p
- hsa-miR-218-5p
- hsa-miR-3666
- hsa-miR-630
- hsa-miR-103a-2-5p
- hsa-miR-664a-3p
- hsa-miR-204-5p
- hsa-miR-519a-3p
- hsa-miR-3909
- hsa-miR-556-5p
- hsa-miR-20a-5p
- hsa-miR-10a-5p
- hsa-miR-623
- hsa-miR-3928-3p
- hsa-miR-6874-5p
- hsa-miR-1-3p
- hsa-miR-186-5p
- hsa-miR-106a-5p
- hsa-miR-4796-3p
- hsa-miR-4295
- hsa-miR-6747-3p
- hsa-miR-6500-5p
- hsa-miR-4773
- hsa-miR-4494
- hsa-miR-4738-3p
- hsa-miR-10b-5p
- hsa-miR-519b-3p
- hsa-miR-16-5p
- hsa-miR-583
- hsa-miR-6736-3p
- hsa-miR-27a-3p
- hsa-miR-454-3p
- hsa-miR-106b-5p
- hsa-miR-5006-3p
- hsa-miR-526b-3p
- hsa-miR-5581-5p
- hsa-miR-6832-3p
- hsa-miR-4755-5p
- hsa-miR-130b-3p
- hsa-miR-4311
- hsa-miR-331-3p
- hsa-miR-93-5p
- hsa-miR-197-3p
- hsa-miR-138-5p
- hsa-miR-577
- hsa-miR-301a-3p
- hsa-miR-192-5p
- hsa-miR-20b-5p
- hsa-miR-4753-3p
- hsa-miR-215-5p
- hsa-miR-3160-3p
- hsa-miR-499b-5p
- hsa-miR-3149
- hsa-miR-6852-3p
- hsa-miR-4487
- hsa-miR-186-3p
- hsa-miR-335-5p
- hsa-miR-519d-3p
- hsa-miR-4766-3p
- hsa-miR-519c-3p
- hsa-miR-1276
- hsa-miR-130a-3p
- hsa-miR-27b-3p
- hsa-miR-548ah-5p
- hsa-miR-17-5p
- hsa-miR-211-5p
- hsa-miR-558
- hsa-miR-4524b-3p
- hsa-miR-6809-3p
- hsa-miR-4633-3p
- hsa-miR-515-3p
